Organism: Homo sapiens
Source: HGNC gene groups

Members (2):
- FEZ1
- FEZ2

Gene group: Fasciculation and elongation protein zeta family (FEZ)
The fasciculation and elongation protein zeta family (FEZ1 and FEZ2) are the homologs of C. elegans unc-76, a gene involved in axonal growth. FEZ proteins are implicated in intracellular transport, acting as bivalent cargo transport adaptors in kinesin-mediated movement. References: PMID:30815230.
Identifier: HGNC group 3790
